Organism: Homo sapiens
Source: Enrichr library Virus-Host PPI P-HIPSTer 2020
Set type: human proteins that interact, or are predicted to interact, with a virus or viral protein
Resource: http://phipster.org/

Genes (14):
ARHGEF4 PAICS SRC FN1 ATM STAT3 GRB2 AHCY BAG3 SIRT1 ESR1 ELAVL1 STAT1 SACK1F

Set: Cowpox virus CPXV044 (gene: CPXV044 CDS)
